# ZNF229 (zinc finger protein 229)

Organism: Homo sapiens
Source: ChEA3, Enrichr query co-occurrence library
Content: the 300 genes that most often appear with the factor in gene lists submitted for enrichment analysis

Co-occurring genes (299):
EGR1, ZNF528, CADPS2, ZNF285, PXDN, FGFR1, NCOA3, ZNF667, PCDHGA5, FMN2, PCDHB16, FN1, FAT4, COL18A1, ZNF233, ZSCAN18, HYDIN, ZNF568, ZNF578, RYR2, ZNF300, CXCL10, ZNF135, ZFP28, FBN2,
ZNF829, LPAR1, ZNF235, DLEC1, HOOK1, PIEZO2, SERPINB8, FAT1, ZNF404, HOOK2, COL5A1, ARHGAP42, GFRA1, GDF15, CELSR1, FAT3, ZNF415, ADGRV1, LTBP1, MCC, THBS1, DDR2, CPAMD8, DMD, C3,
NBEA, ZNF112, LMO7, ZNF606, PCDH9, KCNMB3, AURKB, ROBO1, ZNF234, PDPK1, NREP, ZNF418, CDH19, NRXN3, ZNF223, ZNF880, ZNF208, ZNF354C, PTPRS, NCKAP5, VCAN, SMIM29, ZNF221, PREX2, PKN1,
NRCAM, ZNF681, FANCA, SEMA3A, GABRB3, ITGA2, ZNF117, ZNF43, ZNF844, ZDBF2, ROBO2, ZNF772, ZNF471, ZNF222, ZNF569, AFF3, NIBAN1, TGFB2, PDE4D, TNXB, CYP1B1, PCDH7, COL12A1, ZNF227, ZNF154,
KMT2C, FBLN2, EFEMP1, ZNF585B, ZNF284, CNTNAP2, ZIK1, CSMD1, PMEL, COL1A1, METAP2, MRTFA, RYR1, CRISPLD2, DNAH11, ZNF75A, LRIG1, NRXN1, GPNMB, ZNF226, ZNF257, ZNF677, CYP21A2, NRG1, POPDC1,
ITGB4, COL14A1, ZNF607, ZNF717, PTP4A3, CDKN1A, ABCA1, MELTF, KCNMA1, COL2A1, ZNF502, CPA4, LOXL2, FRAS1, SYNE1, LAMA2, SGK1, SDK2, ZNF605, TGM2, NPNT, TMTC1, SORBS2, SOX9, ZNF492,
HHAT, EPHA7, SDK1, UCHL1, DPYSL2, FLRT2, PRUNE2, ZNF180, TNC, FZD9, MET, TAGLN, MYO10, SLC8A1, ZNF626, CHD6, MTUS1, DTNA, ZNF331, SULF1, OLFML2A, NFIB, SEMA3C, ANTXR2, ANK3,
GLI3, TRPS1, ZNF239, ZNF493, ZNF529, PLPPR3, HMCN1, LRP1B, FBN1, NEGR1, KIAA1549L, ZNF875, SAMD9, IFI44L, NFASC, SULF2, SLC7A11, SLC44A5, PCLO, AUTS2, PEG10, NAV2, ITM2C, IGFBP5, ADGRL2,
APOE, NRP1, NID1, ZNF682, ZNF83, KIF5C, CXCL12, CDH8, TRPM2, SOX4, LAMA1, SEMA6A, KLF12, LHFPL3, NLRP2, MMP25, RASGRF2, AHRR, DPYSL3, RNF141, ZNF549, AHNAK, PMEPA1, NES, LAMC2,
PROM1, SHANK2, DCHS1, SFRP1, NAV3, SLIT1, PDZD2, PTPRM, KANK1, ZNF835, ZNF544, ZNF570, LIFR, DST, TNS1, PLXDC2, VSIG2, PEG3, POLR1G, NDN, SALL1, HMGA2, DACH1, PCDHB2, DUSP5,
ZNF45, ZNF93, CRISPLD1, BHLHE40, TNS3, MRC2, FADS1, ADAMTS16, OSMR, QPCT, DOCK8, PCSK5, ZNF572, SLC40A1, SORCS2, CREB5, ZFP30, ALDH1L2, LGALS12, EDNRB, MYLK, ZNF382, ZNF155, SEMA5A, NELL2,
COL3A1, TBX3, CSGALNACT1, SLITRK2, AKAP12, GPC6, FSTL1, CDH2, ZNF571, ZNF268, ADAMTS9, SLC4A3, FMN1, PCDH10, PDE4B, EPHA5, THSD7A, ZFHX3, SIPA1L2, TPBG, SOX11, CHRM3, RIPK4, SVIL
